GO term: establishment of body hair or bristle planar orientation
Species: Drosophila melanogaster
Database: Gene Ontology annotations
Description: Orientation of hairs or sensory bristles that cover the body surface of an adult, such that they all point in a uniform direction along the plane of the epithelium from which they project.
Identifier: GO:0048104
Parent terms: is a establishment of planar polarity
Child terms with annotated genes: establishment of body hair planar orientation (1); establishment of thoracic bristle planar orientation (1)
Aspect: biological process
Evidence codes: IMP mutant phenotype

Genes annotated directly (4):
- app (approximated): involved in, IMP PMID:18804377
- ATP6AP2 (ATPase H+ transporting accessory protein 2): involved in, IMP PMID:23292348
- chas (chascon): involved in, IMP PMID:21276726
- jbug (jitterbug): involved in, IMP PMID:21276726

Further genes annotated to more specific terms (2):
spen ft
